Gene list: PMC9911396-41467 2023 36178 MOESM11 ESM.xlsx-Sheet1-Genes In 10Kb Vicinity Of ZBTB12 ChIP-seq Peaks ZBTB12
Species: Homo sapiens
Database: Enrichr library Rummagene transcription factors
Study: PMC9911396
Set type: gene sets mined from supplementary tables of open-access papers
Resource: https://rummagene.com/

Genes (882):
ABAT, ABHD10, ABHD3, ACSF3, ACSL3, ACSS2, ACTC1, ACVR1, ADAM17, ADAMTS12, ADAR, ADCY9, ADD3, ADGRL1, ADNP, ADRM1, AEBP1, AEBP2, AFF1, AFG3L2, AGBL5, AHCY, AKAP10, AKAP8, AKT2,
AKT3, ALDH3A2, AMOTL1, AMT, ANKMY2, ANO5, ANO6, ANO8, ANP32A, ANP32CP, ANTXR2, ANXA2, ANXA2P2, ANXA6, AP3B1, AP3B2, AP3M1, APPBP2, APPL1, APPL2, AR, ARAP3, ARFGAP2, ARG2, ARHGAP45,
ARHGAP8, ARHGEF10L, ARHGEF2, ARHGEF3, ARHGEF4, ARID4A, ARID4B, ARRB1, ASB8, ASPHD2, ATF7IP, ATG16L2, ATL1, ATN1, ATP11A, ATP2A2, ATP2C1, ATP5MG, ATP5MGL, ATP6V1E1, ATP6V1G1, ATPSCKMT, ATXN2, ATXN7, AXL,
B3GALNT2, B4GALT5, BAHD1, BAZ2A, BBX, BCAR1, BCAT1, BCL2L12, BCL6B, BCOR, BLCAP, BNIP3, BNIP3L, BRCA1, BRD10, BRWD3, BTG3, BTN2A1, BTN2A2, BTN2A3P, BUB1B, C1RL, CA11, CACHD1, CACNB2,
CACNG7, CACNG8, CADM4, CALB1, CALM1, CAMK2N1, CAPG, CAPNS1, CASP8, CASP8AP2, CAST, CBX1, CCDC117, CCDC12, CCDC8, CCDC85B, CCDC9, CCNL1, CCT3, CD74, CDC25A, CDC26, CDH11, CDH3, CDHR3,
CDKN1B, CDYL, CEP170B, CERK, CFAP20, CGNL1, CGRRF1, CHAC1, CHCHD4, CHCHD5, CHEK1, CHST3, CHTF8, CIAO3, CLCN3, CLDN6, CLK1, CLMP, CLPTM1, CLSTN1, CMAS, CMBL, CNOT2, CNTN1, COL18A1,
COMMD7, COX16, CPNE2, CRABP2, CRLF3, CSMD2, CSRP2, CTAGE1, CTAGE15, CTAGE4, CTAGE6, CTAGE8, CTAGE9, CTBP2, CTDSP1, CTDSP2, CTIF, CTNND1, CTNND2, CTPS2, CTSZ, CTTN, CTTNBP2, CUEDC1, CUEDC2,
CUL3, CXCL5, CXCL6, CXXC5, CYB561, CYB5R1, CYBRD1, CYCS, CYP20A1, CYP2S1, DAG1, DAP, DAPK1, DBN1, DCAF4, DCAF4L1, DCAF4L2, DCLRE1C, DCTN1, DCTN4, DDX3X, DEDD2, DERPC, DGKZ, DHPS,
DIXDC1, DLAT, DLG4, DLGAP4, DLGAP5, DMKN, DNMT3B, DPY19L4, DPYSL3, DRC4, DSE, DTNA, DTX2, DUSP5, DUSP7, DVL3, DYM, DYNC1LI1, DZIP1, E2F3, ECI1, EFNA3, EIF2AK2, EIF2AK4, EIF4EBP2,
EIF5A, EIF5AL1, EIF5B, EMP2, ENAH, ENGASE, ENO1, ENTPD4, EPB41, EPB41L1, EPCAM, EPHB4, EPRS1, ERBB2, ERBIN, ERCC2, ERF, ERLIN1, ESRP1, ETHE1, ETNK2, ETS2, ETV1, ETV4, EXO5,
F2R, FAM120B, FAM124A, FAM133A, FAM133B, FAM135A, FAM161A, FAM169A, FAM91A1, FANCC, FANCF, FAR2, FAT1, FBLIM1, FBXW11, FCGRT, FDFT1, FER, FGF19, FGF2, FGFR1, FHDC1, FLNB, FMR1, FNDC3A,
FOS, FOXI3, FOXJ2, FOXM1, FOXO4, FRAT2, FRMD5, FST, FSTL1, FTL, FXYD7, FYTTD1, FZD2, GABARAPL1, GABARAPL3, GABRB3, GAK, GALK2, GALNT3, GCC2, GCFC2, GCNT2, GDE1, GINS1, GINS3,
GJC1, GLB1L3, GLI1, GLT8D1, GMCL1, GMCL2, GNAI2, GNPAT, GPAT4, GPBP1, GPD2, GPRC5B, GPX1, GRM4, GSE1, GSK3B, GSTP1, GTF2E2, GTF2F2, GTF2IRD1, GTPBP3, H1-0, H6PD, HAPLN3, HAPLN4,
HARS2, HAS2, HAS3, HAUS4, HBS1L, HDAC8, HDHD5, HEBP2, HEXIM1, HINT2, HK2, HMCN2, HMOX1, HNRNPA1, HNRNPA1L2, HNRNPA1L3, HNRNPUL1, HOMER3, HOOK3, HS3ST3B1, HSCB, HSD17B14, HSP90AA1, HSP90AA4P, HSPH1,
HYOU1, ID1, ID3, IDS, IFT81, IGDCC3, IGDCC4, IGF2BP1, IGF2BP3, IGSF21, IGSF8, IGSF9, IMPA2, IMPACT, INKA2, INPP4A, INTS2, IPO8, IRF1, IRF3, IRS2, ITGA6, ITM2C, JADE1, JAG1,
JAM2, JMJD1C, JPH4, KANK1, KANSL1L, KCNK5, KDM1B, KDR, KIAA1549, KIF11, KIF15, KIF26A, KLF10, KLF16, KLHDC3, KLHDC9, KLHL7, KLRG2, KNSTRN, KPNA1, KPNB1, KPTN, KRT18, KRT8, LAMB1,
LARS2, LHFPL2, LIN28A, LINGO1, LMNA, LMNB2, LMO4, LMO7, LONP2, LRAT, LRBA, LRFN3, LRRC59, LRRC75B, LSM10, LTBP4, LYPLA1, MAD2L1BP, MADD, MAP3K3, MAPK9, MARVELD3, MB21D2, MBLAC2, MBOAT7,
MDK, MEF2A, MEX3A, MFN2, MGA, MGAT1, MGAT3, MIA2, MID1IP1, MIDN, MINK1, MKRN1, MKRN4P, MLLT11, MMP24, MOB3B, MON1A, MORC3, MORN4, MPLKIP, MPZL1, MRE11, MRPL33, MRPS12, MSI1,
MSRA, MTFR1L, MUC3A, MUC3B, MYADM, MYB, MYCN, MYH9, MYL6, MYO1C, NAA11, NABP2, NADK, NAGA, NANOG, NANOGP1, NANOGP8, NAV2, NAXE, NBEAL1, NCAM1, NCDN, NCOR2, NDEL1, NDUFA7,
NECTIN1, NECTIN2, NELL2, NFATC3, NFATC4, NFE2L3, NFIC, NHSL2, NHSL3, NIPA2, NIPSNAP3A, NIPSNAP3B, NKIRAS2, NLGN4X, NLGN4Y, NLRX1, NME1-NME2, NME2, NME2P1, NMI, NOL4L, NOLC1, NOMO1, NOMO2, NOMO3,
NOTCH3, NR3C1, NR6A1, NRARP, NTM, NUMA1, NUP155, NUP54, NUP62, NXF1, OCIAD2, OGG1, OLA1, OLFM2, OLFML3, ORMDL3, PABIR2, PALD1, PANX1, PAPOLA, PAPSS1, PAPSS2, PAQR8, PCDH11X, PCDH11Y,
PCDHGB6, PCIF1, PCNX2, PDCL3, PDF, PDGFA, PDK3, PDLIM7, PDS5B, PDZD4, PEAK1, PECR, PFN1, PFN2, PGAP1, PGGHG, PGM2L1, PGP, PHKA2, PIEZO2, PIGV, PIK3AP1, PIK3R2, PIP4P2, PIPOX,
PKN3, PLAUR, PLEC, PLEKHA2, PLEKHG3, PLEKHG5, PLIN2, PLK4, POC1B, POFUT3, POLA2, POLB, POLR2H, POU2F1, POU6F1, PPARGC1B, PPAT, PPCS, PPM1A, PPP1R13L, PPP1R1A, PPP1R1B, PPP1R9B, PPP2R1A, PPP2R2C,
PPP3R1, PPP5C, PRDM11, PRDM5, PRDX1, PREPL, PRICKLE1, PRKCH, PRKCZ, PRKD2, PRMT7, PROCA1, PROM1, PRPF38B, PRSS16, PRSS8, PSMA1, PSMD11, PTER, PTK2, PTK7, PTMA, PTMS, PTPN2, PTPRF,
PTPRJ, PTPRK, PUM1, PYCARD, RAB10, RAB11A, RAB20, RAB42, RAB7A, RAD52, RAN, RANBP9, RARA, RARG, RASGRP2, RASL11B, RASSF2, RASSF3, RAVER2, RBCK1, RBM47, RBSN, RCC1, RCOR2, REC8,
REX1BD, RGP1, RGS3, RIF1, RIMKLB, RMDN1, RNASET2, RNF2, RNF24, RNF44, ROCK1, ROR1, RPS12, RPS16, RRAS2, RRM1, RSF1, RTKN, RTKN2, RTN2, RUNX1T1, S100PBP, SACK1B, SALL2, SALL4,
SAMD8, SAMHD1, SAT2, SAV1, SBK1, SCAF8, SCARA3, SCGB3A2, SELENOV, SEMA4C, SEPHS1, SEPTIN9, SERINC2, SERINC5, SERPINB9, SESN2, SESN3, SET, SETSIP, SF3A3, SF3B4, SFR1, SGPP1, SH2B3, SHANK2,
SHF, SHFL, SHMT2, SIN3A, SLBP, SLC12A9, SLC18A2, SLC1A3, SLC25A17, SLC25A38, SLC29A2, SLC2A14, SLC2A3, SLC30A6, SLC31A1, SLC35C1, SLC35F1, SLC43A3, SLC4A2, SLC4A7, SLC7A8, SLCO4C1, SLCO5A1, SLFN5, SMAD3,
SMAGP, SMAP1, SMARCA5, SMARCD2, SMC1A, SMCO4, SMG9, SMIM14, SMYD2, SNAP23, SNX9, SOX13, SPINDOC, SPRED1, SPRY1, SPRY2, SPTLC2, SRC, SREBF1, SREBF2, SRSF4, ST13, ST13P4, ST13P5, ST14,
STAG1, STAP2, STAT2, STAT6, STAU2, STIP1, STK39, STMN1, STN1, STOM, STRA6, STXBP5, SUCLA2, SUMO1, SUN1, SVIL, SYNE4, TARS1, TBC1D16, TBCE, TCF7L1, TERF1, TESK2, TET1, TEX261,
TKT, TLCD3A, TLE3, TLN1, TMC6, TMEM121B, TMEM123, TMEM168, TMEM178B, TMEM231, TMEM267, TMEM35B, TMEM37, TMEM60, TMEM9, TMEM98, TMPO, TMSB10, TMTC1, TNFRSF10A, TNFRSF10B, TNFRSF10C, TNFRSF10D, TNPO3, TOPBP1,
TP53BP1, TPD52, TPM4, TPST2, TRAM2, TRANK1, TRDMT1, TRERF1, TRIM2, TRIM33, TRIM46, TRIM68, TRIML2, TRIP10, TRNAU1AP, TRNP1, TRPC4, TRPM4, TSC22D1, TSEN15, TSHZ3, TSLIG3B, TSPAN14, TST, TSTD3P,
TTYH1, TUBB2A, TUBB2B, TUBB3, TUSC3, TWSG1, TXNL4A, TXNL4B, TYK2, TYMS, TYRO3, UBAP2L, UBC, UBE2B, UBE2L6, UBE2Z, UGT8, ULK2, UNC13A, UQCRH, UQCRHL, URM1, USP22, USP39, USP44,
USP53, USP8, UTF1, UTP25, VANGL2, VCAN, VEZF1, VPS72, VSNL1, VTA1, VWA8, WASF2, WBP4, WDR74, WTIP, XKR6, XRCC4, YARS2, YBX2, ZBTB18, ZBTB7B, ZC3H12C, ZC3H6, ZC3H7A, ZC3HAV1,
ZFP36, ZFP36L1, ZFP42, ZFP90, ZFTRAF1, ZNF136, ZNF18, ZNF263, ZNF281, ZNF354B, ZNF354C, ZNF445, ZNF48, ZNF483, ZNF496, ZNF516, ZNF532, ZNF566, ZNF641, ZNF644, ZNF652, ZNF668, ZNF689, ZNF775, ZNF777,
ZNF780A, ZNF786, ZNF821, ZNF880, ZNRF1, ZNRF2, ZSCAN10
